Hepatitis C virus Deoxyribonucleic acid (HCV DNA)
Therapeutic Target Database, clinical trial target



Drugs by highest clinical status
Phase 1/2: ChronVac-C hepatitis C DNA vaccine
